Disease: alternating hemiplegia of childhood
Species: Mus musculus
Database: Rat Genome Database disease ontology annotations
Description: A hemiplegia characterized by recurrent episodes of temporary weakness or complete paralysis on one or both sides of the body.
Identifier: DOID:0050635
Synonyms: AHC; alternating hemiplegia; alternating hemiplegia syndrome
Parent terms: is a hemiplegia
Child terms with annotated genes: Alternating Hemiplegia of Childhood 2 (1); Alternating Hemiplegia of Childhood 1 (2)
Evidence codes: IAGP association of genotype and phenotype; ISO sequence orthology

Genes annotated directly (2):
- Atp1a2 (ATPase, Na+/K+ transporting, alpha 2 polypeptide): ISO from CTD; ISO from ClinVar PMID:25741868
- Atp1a3 (ATPase, Na+/K+ transporting, alpha 3 polypeptide): IAGP from MouseDO; ISO from CTD PMID:22842232; ISO from ClinVar PMID:24033266; 1 more

Further genes annotated to more specific terms (1):
Cacna1a
